# Yaba-like disease virus 10L protein (gene: 10L)

Organism: Homo sapiens
Source: Enrichr library Virus-Host PPI P-HIPSTer 2020
Set type: human proteins that interact, or are predicted to interact, with a virus or viral protein
Resource: http://phipster.org/

Genes (35):
YWHAE, SERPINE1, APP, COPB1, YWHAZ, BAG3, SERPINB1, NPM1, SIRT1, YWHAH, TRIM28, EP300, ITGA4, BRCA1, YWHAG, EZR, MSN, ESR1, GRB2, SFN, PLAU, STAT1, YWHAQ, FN1, KLK7,
RAD23B, PRSS3P2, HSPA4, EGFR, GSK3B, CTRB1, YWHAB, CTRB2, SERPINE2, SERPINC1
